# protein import into peroxisome matrix

Organism: Rattus norvegicus
Source: Gene Ontology annotations
Aspect: biological process
Evidence codes: IBA biological aspect of ancestor; IEA electronic annotation; ISO sequence orthology; ISS sequence or structural similarity

The import of proteins into the peroxisomal matrix. A peroxisome targeting signal (PTS) binds to a soluble receptor protein in the cytosol, and the resulting complex then binds to a receptor protein in the peroxisome membrane and is imported. The cargo protein is then released into the peroxisome matrix.

Genes annotated directly (12):
- Lonp2 (lon peptidase 2, peroxisomal): involved in, IEA
- Pex1 (peroxisomal biogenesis factor 1): involved in, IBA; IEA; ISO
- Pex10 (peroxisomal biogenesis factor 10): involved in, IEA; IBA; ISO
- Pex12 (peroxisomal biogenesis factor 12): involved in, IEA; ISO
- Pex14 (peroxisomal biogenesis factor 14): involved in, IEA; ISO
- Pex16 (peroxisomal biogenesis factor 16): acts upstream of or within, ISO
- Pex2 (peroxisomal biogenesis factor 2): involved in, IEA; ISO
- Pex26 (peroxisomal biogenesis factor 26): involved in, ISO
- Pex5 (peroxisomal biogenesis factor 5): involved in, ISS; ISO
- Pex6 (peroxisomal biogenesis factor 6): involved in, IBA
- Pex7 (peroxisomal biogenesis factor 7): acts upstream of or within, ISO | involved in, IEA; ISO
- Trim37 (tripartite motif-containing 37): acts upstream of, ISO

Further genes annotated to more specific terms (4):
Pex13, Pex39, Pex5l, Usp9x

Identifier: GO:0016558
Synonyms: peroxisome matrix protein import; protein transport to peroxisome matrix
Parent terms: is a peroxisomal membrane transport; is a protein transmembrane import into intracellular organelle; is a protein localization to peroxisome; is a establishment of protein localization to peroxisome
Child terms with annotated genes: protein import into peroxisome matrix, docking (5); protein import into peroxisome matrix, translocation (5); protein import into peroxisome matrix, receptor recycling (7); protein import into peroxisome matrix, substrate release (2)
